Disease: hyperphosphatemic familial tumoral calcinosis
Species: Rattus norvegicus
Database: Rat Genome Database disease ontology annotations
Description: A calcinosis characterized by autosomal recessive inheritance of elevated blood calcium levels and calcium phosphate crystals in cutaneous and subcutaneous tissues that has material basis in mutation in the GALNT3 gene, the FGF23 gene, or the KL gene.
Identifier: DOID:0111063
Synonyms: cortical hyperostosis with hyperphosphatemia; familial hyperphosphatemic tumoral calcinosis/hyperphosphatemic hyperostosis syndrome; familial Teutschlaender disease; HFTC; HHS; hypercalcemic tumoral calcinosis
Parent terms: is a hyperphosphatemia; is a autosomal recessive disease; is a calcinosis; is a inherited metabolic disorder
Child terms with annotated genes: Hyperphosphatemic Familial Tumoral Calcinosis 3 (1); Hyperphosphatemic Familial Tumoral Calcinosis 2 (1); Hyperphosphatemic Familial Tumoral Calcinosis 1 (3)
Evidence codes: ISO sequence orthology; ISS sequence or structural similarity

Genes annotated directly (3):
- Fgf23 (fibroblast growth factor 23): ISO from ClinVar PMID:15590700
- Galnt3 (polypeptide N-acetylgalactosaminyltransferase 3): ISO from CTD; ISO from ClinVar PMID:25741868; ISS from MouseDO
- Kl (Klotho): ISS from MouseDO
